# chemical compound accumulation: increased (S-adenosyl-L-methionine)

Organism: Saccharomyces cerevisiae S288C
Source: Saccharomyces Genome Database phenotype annotations

Genes whose perturbation gives this phenotype (15):
- ADO1 (adenosine kinase): null, classical genetics, At end of 14-d alcoholic fermentation, intracellular SAM content of ado1-Δ cells was approximately 1 PMID:29921531
- ARG82 (inositol polyphosphate multikinase): null, classical genetics PMID:33464427
- CHO1 (CDP-diacylglycerol-serine O-phosphatidyltransferase): null, classical genetics, stationary phase PMID:28366644
- CHO2 (phosphatidylethanolamine N-methyltransferase): null, classical genetics, stationary phase PMID:28366644
- ERC1 (Erc1p): overexpression, classical genetics, the ERC1 allele that was overexpressed contains a 1-nt deletion relative to the S288C ERC1 coding se
- KCS1 (inositol polyphosphate kinase KCS1): null, classical genetics PMID:33464427
- LDH1 (triacylglycerol lipase): null, classical genetics, levulinic acid (100mM), 1.02-fold upregulation of the methyl cycle metabolite S-adenosyl-L-methionine in the null mutant rel PMID:40569450
- MDM1 (Mdm1p): null, classical genetics, synthetic complete (SCD) | methionine (1mM), null mutant displays elevated SAM relative to wt upon addition of exogenous methionine, despite redu PMID:42202073
- MET4 (Met4p): activation, classical genetics, YPD, 3-fold increase in SAM levels relative to wt in nutrient-rich YPD PMID:42236438; activation, classical genetics, methionine (10mM), large increase in SAM content at 24 hours in cells treated with 10 mM methionine; 80 mg/g DCW in the PMID:42236438
- OPI3 (bifunctional phosphatidyl-N-methylethanolamine N-methyltransferase/phosphatidyl-N-dimethylethanolamine N-methyltransferase): null, classical genetics, stationary phase PMID:28366644
- PEP4 (proteinase A): overexpression, classical genetics, chronological aging due to nutrient limitation, concentration of SAM increased; overexpression of the Pep4p propeptide is sufficient PMID:21593793
- PPX1 (exopolyphosphatase): overexpression, classical genetics PMID:39893828
- SAH1 (adenosylhomocysteinase): null, classical genetics, significantly elevated levels of SAM in the null mutant PMID:42220211
- SPE3 (spermidine synthase): null, classical genetics PMID:9073064
- YDR215C (uncharacterized protein): null, classical genetics, minimal, 5-fold increase in the intracellular levels of SAM relative to wt cells grown in minimal medium PMID:40930839

Parent terms: is a chemical compound accumulation: increased
